Organism: Homo sapiens
Source: Human Phenotype Ontology gene annotations

Genes with this phenotype in their diseases (2):
- COL5A1 (collagen type V alpha 1 chain): Ehlers-Danlos syndrome, classic type, 1 (OMIM:130000)
- TNXB (tenascin XB): Classical-like Ehlers-Danlos syndrome type 1 (ORPHA:230839, occasional)

Further genes annotated to more specific terms (37):
RET, CHST14, TYMP, DSE, ALDH18A1, MLXIPL, CLIP2, MLH1, METTL27, EFEMP1, GTF2IRD2, EFEMP2, FKBP6, BUD23, POLG, VPS37D, MSH2, DNAJC30, GTF2I, PIK3CA, PKD1, TMEM270, PTEN, NCF1, GTF2IRD1,
STX1A, LIMK1, ERBB3, UBR1, FBLN5, LTBP1, BAZ1B, TBL2, EIF4H, ELN, STAT3, RFC2

Phenotype: Bowel diverticulosis
The presence of multiple diverticula of the intestine.
Identifier: HP:0005222
Parent terms: is a Abnormal intestine morphology
Child terms with annotated genes: Colonic diverticula (33); Small bowel diverticula (5)
